# Jervell and Lange-Nielsen syndrome

Organism: Homo sapiens
Source: Orphanet rare diseases and associated genes

A rare severe familial long QT syndrome characterized by congenital profound bilateral sensorineural hearing loss, a long QT interval on electrocardiogram and life-threatening ventricular tachyarrhythmias.

Associated genes (2):
- KCNE1 (potassium voltage-gated channel subfamily E regulatory subunit 1): disease-causing germline mutation(s) (loss of function), PMID:20301579 PMID:24093767
- KCNQ1 (potassium voltage-gated channel subfamily Q member 1): disease-causing germline mutation(s) (loss of function), PMID:20301579 PMID:24093767

Identifier: ORPHA:90647
Parent terms: is a Congenital long QT syndrome; is a Rare syndromic genetic deafness
